Transcription factor: ZNF143 (zinc finger protein 143) (part 2 of 5)
Species: Homo sapiens
Database: UniBind robust binding sites
Method: ChIP-seq peaks with a well-placed motif match, within 1000 bases of a transcription start site; from most of the collection's experiments

Genes with a site, most supported first, continued:
FAM76A, AL020997.5, STX12, AL020997.2, RPA2, SMPDL3B, XKR8, AL512288.1, PTAFR, DNAJC8, ATP5IF1, ENSG00000290123, AL353622.2, MED18, TRNAU1AP, RAB42, ENSG00000229388, GMEB1, OPRD1, TMEM200B, SRSF4, MECR, PTPRU, LINC01756, MATN1-AS1,
AL137027.1, NKAIN1, SNRNP40, ZCCHC17, SERINC2, TINAGL1, ENSG00000229167, PEF1, ENSG00000235790, AC114488.3, ADGRB2, AL354919.2, SPOCD1, AL354919.1, PTP4A2, LOC128031832, KHDRBS1, TMEM39B, AL445248.1, CCDC28B, IQCC, ENSG00000224066, DCDC2B, EIF3I, TMEM234,
MTMR9LP, ENSG00000290045, MARCKSL1, AL109945.1, TSSK3, FAM229A, ENSG00000254553, ZBTB8B, RBBP4, TSLIG1, AC114489.1, NHSL3, S100PBP, YARS1, HPCA, TMEM54, AL031602.2, ENSG00000278966, RPL18AP4, AZIN2, ENSG00000279179, TRIM62, ZNF362, AL513327.3, PHC2,
ENSG00000233246, GJB3, SMIM12, SFPQ, NCDN, KIAA0319L, C1orf216, CLSPN, AGO4, AGO1, AGO3, AL139286.2, ADPRS, COL8A2, MAP7D1, MNMIP1, EVA1B, AL591845.1, GRIK3, ZC3H12A, LITATS1, RSPO1, CDCA8, EPHA10, YRDC,
C1orf122, MTF1, ENSG00000230955, FHL3, POU3F1, MIR3659HG, MIR3659, RRAGC, RRAGC-DT, AKIRIN1, NDUFS5, MACF1, RNA5SP44, BMP8A, AL035404.2, HEYL, NT5C1A, HPCAL4, PPIE, BMP8B, LOC101929536, MYCL, CAP1, PPT1, RLF,
ZMPSTE24, ENSG00000259943, COL9A2, SMAP2, AL031985.3, ZFP69, RIMS3, CITED4, AC119677.1, CTPS1, SCMH1, SCMH1-DT, AC093151.8, FOXO6-AS1, EDN2, HIVEP3, FOXJ3, ZMYND12, PPCS, YBX1, ENSG00000285728, P3H1, C1orf50, ENSG00000283580, ERMAP,
SVBP, ENSG00000288955, ATP6V0CP4, SLC2A1, SLC2A1-DT, CFAP144, TMEM125, C1orf210, CDC20, CDC20-DT, MED8, SZT2, SZT2-AS1, MIR6735, HYI, HYI-AS1, ST3GAL3, ENSG00000236200, MIR6079, ARTN, DPH2, ATP6V0B, ENSG00000285649, SLC6A9, LOC107984948,
ERI3, TMEM53, ARMH1, RPS8, SNORD46, AL592166.1, SNORD55, DYNLT4, ENSG00000290041, EIF2B3, UROD, HECTD3, ZSWIM5, LINC01144, TESK2, ENSG00000288208, NASP, ENSG00000289407, GPBP1L1, TMEM69, MAST2, POMGNT1, LRRC41, UQCRH, ENSG00000225779,
FAAH, DMBX1, TMEM275, MKNK1, MOB3C, ATPAF1, EFCAB14, CYP4B1, LINC00853, ENSG00000225506, STIL, FOXD2, TRABD2B, RPL21P25, BEND5, AGBL4, ELAVL4, LINC02808, CDKN2C, ENSG00000290102, RNF11, TTC39A, TTC39A-AS1, EPS15, EPS15-AS1,
OSBPL9, RAB3B, KTI12, AL445685.1, ENSG00000285839, TXNDC12, BTF3L4, ZFYVE9, CC2D1B, AL513218.2, ZYG11A, SCP2, ENSG00000237279, CPT2, CZIB, CZIB-DT, YIPF1, IFT25, LRRC42, CDCP2, SSBP3, AL590093.1, TTC4, PARS2, DHCR24,
AC096536.2, ENSG00000233203, TMEM61, LOC105378736, PIGQP1, LINC01767, PRKAA2, DAB1, OMA1, AL035411.3, MYSM1, LINC02777, HSD52, FGGY, HOOK1, CYP2J2, NFIA, USP1, DOCK7, DOCK7-DT, LINC00466, FOXD3, FOXD3-AS1, ROR1, CACHD1,
RAVER2, JAK1, LINC01359, AL357078.2, AK4, DNAJC6, ENSG00000290094, LEPR, LEPROT, DNAI4, MIER1, ENSG00000289394, SLC35D1, C1orf141, ENSG00000238139, GADD45A, GNG12, GNG12-AS1, DIRAS3, ARL5AP3, WLS, LRRC7, ZRANB2, ZRANB2-DT, NEGR1,
AL513166.1, LRRIQ3, FPGT, FPGT-TNNI3K, ST6GALNAC5, ZZZ3, MIGA1, RNA5SP21, FUBP1, ENSG00000213561, AL353651.1, ENSG00000233008, ENSG00000271576, ENSG00000249237, RPF1, SPATA1, GNG5, CTBS, ENSG00000284882, ENSG00000289881, LPAR3, MCOLN2, MCOLN3, C1orf52, BCL10,
ENSG00000223653, DDAH1, AC092807.3, AC092807.2, CCN1, ODF2L, SH3GLB1, CLCA4-AS1, HS2ST1, SELENOF, LMO4, GTF2B, KYAT3, RBMXL1, ENSG00000234518, LRRC8B, AL596214.1, LRRC8C, LRRC8C-DT, ENSG00000271949, LRRC8D, ENSG00000272931, ZNF326, ENSG00000228175, ENSG00000225446,
LINC02609, HFM1, TGFBR3, BRDT, EPHX4, ENSG00000289483, RPAP2, GLMN, GFI1, H3P3, EVI5, DIPK1A, ENSG00000289544, RN7SL692P, DR1, ENSG00000223745, BCAR3, MIR760, AL049796.1, DNTTIP2, F3, ENSG00000288736, SLC44A3, SLC44A3-AS1, ALG14,
TLCD4, TLCD4-RWDD3, PTBP2, SNX7, ENSG00000280040, PLPPR5, PLPPR5-AS1, SLC35A3, AC118553.1, ENSG00000283761, TRMT13, SASS6, RTCA, ENSG00000224616, CDC14A, SLC30A7, DPH5, DPH5-DT, S1PR1, ENSG00000225938, LOC401957, ENSG00000237897, VAV3, VAV3-AS1, PRPF38B,
ENSG00000290126, STXBP3, CLCC1, TMEM167B, TMEM167B-DT, CFAP276, ELAPOR1, PSRC1, SORT1, PSMA5, SYPL2, CYB561D1, AMIGO1, GNAI3, ENSG00000290117, AMPD2, GNAT2, CSF1, AHCYL1, CYMP, CEPT1, DRAM2, CHI3L2, DENND2D, CIMAP3,
RAP1A, DDX20, LOC101928718, KCND3, LINC01750, CTTNBP2NL, WNT2B, MOV10, RHOC, TAFA3, MTND5P20, PHTF1, HIPK1, HIPK1-AS1, ENSG00000270780, DENND2C, NRAS, SIKE1, ATP1A1-AS1, AL390066.1, CD58, IGSF3, PTGFRN, VTCN1, MAN1A2,
TENT5C, TENT5C-DT, WDR3, GDAP2, WARS2, WARS2-AS1, REG4, NOTCH2P1, SEC22B, NBPF8, RNVU1-23, RNVU1-15, AC245014.1, NBPF20, NUDT17, PIAS3, ANKRD35, ENSG00000244619, PEX11B, GNRHR2, LIX1L, TXNIP, HJV, LOC124904613, NBPF12,
RNVU1-8, ENSG00000272443, LOC391092, NBPF11, RNVU1-2, MIR6077, RNVU1-3, PDE4DIP, ENSG00000286185, NOTCH2NLC, ENSG00000206828, LINC00869, H2AC20, H2BC21, SF3B4, VPS45, ENSG00000285184, PLEKHO1, ANP32E, RNU2-17P, APH1A, C1orf54, RPRD2, TARS2, FALEC,
ADAMTSL4, ENSG00000289457, ENSG00000203804, MCL1, LOC107985203, ARNT, SETDB1, CERS2, ANXA9, C1orf56, GABPB2, CDC42SE1, TIPE2, VPS72, PIP5K1A, ZNF687, ZNF687-AS1, PI4KB, AL391069.3, RFX5, RFX5-AS1, SELENBP1, PSMB4, POGZ, CGN,
TUFT1, AL365436.2, CELF3, TDRKH, TDRKH-AS1, RORC, C2CD4D, THEM4, S100A10, AL450992.1, S100A11, FLG-AS1, FLG, ENSG00000183586, IVL, SPRR3, S100A6, S100A4, S100A2, S100A16, S100A14, CHTOP, ENSG00000271853, AL162258.2, NPR1,
GATAD2B, LOC101928059, DENND4B, ENSG00000289935, SLC39A1, AL358472.4, CREB3L4, AL358472.3, JTB, JTB-DT, MIR5698, UBAP2L, LTAP1, IL6R, UBE2Q1, CHRNB2, LOC107985206, ADAR, KCNN3, PMVK, AL451085.1, CKS1B, MIR4258, FLAD1, ENSG00000289103,
DCST1-AS1, ADAM15, EFNA4, EFNA4-EFNA3, EFNA3, EFNA1, MUC1, MTX1, RUSC1, RUSC1-AS1, AL353807.2, DAP3, YY1AP1, ENSG00000203761, RIT1, ARHGEF2, ARHGEF2-AS2, SEMA4A, SLC25A44, TMEM79, SMG5, TSACC, CCT3, MIR9-1HG, MEF2D,
ENSG00000289593, NAXE, GPATCH4, AL590666.3, HDGF, NTRK1, LRRC71, ARHGEF11, ETV3, LINC02772, ENSG00000236957, LOC105371458, AIM2, TAGLN2, IGSF9, LINC01133, PIGM, AL121987.1, KCNJ9, IGSF8, PEA15, DCAF8, COPA, NCSTN, VANGL2,
ITLN2, F11R, TSTD1, ENSG00000270149, NECTIN4, KLHDC9, PFDN2, NIT1, USP21, AL590714.1, B4GALT3, SDHC, ENSG00000289141, AL592295.4, AL592295.5, AL831711.1, DUSP12, ATF6, ATF6-DT, OLFML2B, NOS1AP, C1orf226, UHMK1, UAP1, ENSG00000259788,
RGS4, NUF2, RGS5, LOC127814295, PBX1, LRRC52-AS1, AL356441.1, MGST3, ALDH9A1, ENSG00000215838, TMCO1, ENSG00000224358, UCK2, POGK, TADA1, MAEL, ILDR2, Z99943.1, ENSG00000250762, GPR161, BLZF1, NME7, SLC19A2, Z99572.1, F5,
GORAB, GORAB-AS1, ENSG00000236741, DNM3, PIGC, PRDX6-AS1, AL139142.1, KLHL20, RN7SKP160, DARS2, CENPL, ZBTB37, GAS5, CACYBP, LOC105371622, MRPS14, KIAA0040, TNR, COP1, ENSG00000236021, BRINP2, CRYZL2P, RASAL2, RASAL2-AS1, C1orf220,
RALGPS2, ENSG00000273062, ABL2, SOAT1, AXDND1, TDRD5, TOR1AIP1, AL353708.3, ENSG00000235060, KIAA1614-AS1, ENSG00000270711, MR1, ENSG00000289589, LINC01699, ZNF648, AL355482.1, RNASEL, RGS16, NPL, LAMC1, LAMC2, NMNAT2, RGL1, ARPC5, TSEN15,
RN7SL654P, C1orf21, C1orf21-DT, ENSG00000290066, NIBAN1, ENSG00000238061, IVNS1ABP, ENSG00000273004, HMCN1, TPR, ODR4, ENSG00000228238, LOC647132, BRINP3, BRINP3-DT, RGS2, GLRX2, CDC73, LOC105371672, KCNT2, ZBTB41, ENSG00000290127, C1orf53, LHX9, NEK7,
MIR181A1, MIR181B1, LOC124900414, KIF14, INAVA, KIF21B, AL358473.1, TMEM9, AC103925.1, ENSG00000286600, LAD1, AC119427.1, CSRP1, CSRP1-AS1, ENSG00000223396, NAV1, AC092800.1, IPO9, IPO9-AS1, TIMM17A, RNPEP, ELF3, ENSG00000234678, AL691482.3, ENSG00000232296,
ARL8A, LGR6, PPP1R12B, ENSG00000214796, RABIF, KLHL12, ADORA1, ENSG00000234775, ENSG00000224671, FMOD, ATP2B4, ZC3H11A, ZBED6, LOC105371689, SOX13, AL592146.2, ETNK2, ERLNC1, GOLT1A, AL592114.3, PLEKHA6, ENSG00000226330, PPP1R15B, ENSG00000288934, PIK3C2B,
MDM4, RNA5SP74, LRRN2, NFASC, AC096675.1, CNTN2, GYG2P2, TMCC2, ENSG00000235363, SLC60A1, ELK4, SLC45A3, SLC41A1, ENSG00000286619, RAB7B, AVPR1B, AVPR1B-DT, IKBKE, IL19, IL20, ZP3RP, AL137789.2, CD46, ENSG00000289071, ENSG00000203709,
CD34, AL356275.1, PLXNA2, MIR205HG, LAMB3, C1orf74, IRF6, ENSG00000289700, UTP25, SERTAD4, ENSG00000203706, HHAT, KCNH1, ENSG00000234233, RCOR3, LINC00467, ENSG00000287033, SLC30A1, AL356310.1, LPGAT1, LPGAT1-AS1, DTL, INTS7, PPP2R5A, LINC02608,
NENF, LOC105372906, AC092803.1, AC092803.4, ENSG00000237980, BATF3, FLVCR1, FLVCR1-DT, RPS6KC1, SMYD2, PTPN14, CENPF, KCNK2, ENSG00000236292, GPATCH2, SPATA17, TGFB2, ENSG00000232480, LYPLAL1, LYPLAL1-DT, IARS2, MTARC2, MTARC1, ENSG00000286231, HLX,
HLX-AS1, ENSG00000289142, ENSG00000227925, BROX, AIDA, SUSD4, CCDC185, ENSG00000227002, CAPN2, FBXO28, DEGS1, NVL, WDR26, CNIH3, CNIH3-AS2, LBR, ENAH, ENSG00000289602, SRP9, AL591895.1, TMEM63A, PYCR2, ENSG00000255835, H3-3A, ENSG00000272562,
LINC01703, ENSG00000270598, ACBD3, LIN9, STUM, ITPKB, LOC124904530, COQ8A, CTSBP1, CDC42BPA, ZNF678, SNAP47, LOC105373289, WNT9A, ENSG00000280157, AL136379.1, IBA57, IBA57-DT, TRIM11, AL139288.1, H2AC25, H2BC26, H2BC27P, RNA5SP18, ENSG00000288862,
NUP133, ENSG00000223635, ABCB10, URB2, TAF5L, GALNT2, PGBD5, LOC124904544, LOC124904546, C1orf198, ENSG00000223393, FAM89A, DISC1, AL353052.1, SIPA1L2, NTPCR, MAP3K21, KCNK1, ENSG00000289305, TARBP1, ENSG00000289057, AL160408.2, IRF2BP2, ENSG00000228044, LINC02961,
LINC01348, TOMM20, RBM34, ENSG00000289114, LOC124904559, B3GALNT2, GPR137B, EDARADD, LGALS8, LGALS8-AS1, HEATR1, OPN3, CHML, AL133390.1, EXO1, ENSG00000288723, MAP1LC3C, ZBTB18, ENSG00000289055, CATSPERE, DRC8, ENSG00000272195, SMYD3, ENSG00000235021, ZNF695,
ZNF670-ZNF695, ZNF670, ZNF669, LINC02897, ENSG00000290683, SH3BP5L, MIR3124, ZNF672, TUBB8, ZMYND11, MIR5699, LARP4B, GTPBP4, AL359878.1, WDR37, IDI1, ADARB2-AS1, ADARB2, MIR6072, PFKP, ENSG00000289994, NET1, ENSG00000288922, LOC105376380, TASOR2,
IL15RA, PFKFB3, PFKFB3-AS1, LOC105376387, SFMBT2, ENSG00000278982, KIN, ATP5F1C, AL390294.1, GATA3-AS1, GATA3, AC044784.1, ENSG00000270111, ENSG00000289328, USP6NL, USP6NL-AS1, UPF2, SEC61A2, MIR548AK, CDC123, NUDT5, CCDC3, OPTN, ENSG00000289266, PHYH,
PRPF18, FAM107B, MEIG1, ACBD7, PPIAP30, NMT2, FAM171A1, MINDY3, PTER, ST8SIA6, HACD1, CACNB2, NSUN6, ARL5B, MALRD1, PLXDC2, LOC124902388, NEBL, ENSG00000231920, MIR1915, MLLT10, DNAJC1, COMMD3, COMMD3-BMI1, BMI1,
AL158211.3, PIP4K2A, ARMC3, MSRB2, ENSG00000286924, C10orf67, C10orf67-AS1, OTUD1, AL512603.2, ENSG00000277563, KIAA1217, ARHGAP21, PRTFDC1, AL512598.1, ENSG00000285859, ENKUR, THNSL1, LINC01516, APBB1IP, FAM238C, MASTL, YME1L1, ODAD2, AL390866.1, MPP7,
ENSG00000282996, WAC, ENSG00000254635, RNU6-1067P, SVIL, ENSG00000288874, JCAD, MTPAP, MAP3K8, ENSG00000289874, AL590068.1, ZEB1, ZEB1-AS1, ENSG00000286694, ENSG00000289412, ARHGAP12, KIF5B, EPC1, EPC1-AS1, ENSG00000233825, CCDC7, ENSG00000286409, ENSG00000228816, NRP1, PARD3,
ENSG00000226386, CUL2, AL392046.1, CCNY, ENSG00000271335, MIR4683, ENSG00000287528, ZNF33A, ENSG00000290535, SEPTIN7P9, BMS1, CSGALNACT2, CSGALNACT2-DT, RNU6ATAC11P, ENSG00000285712, HNRNPF, ZNF487, ENSG00000226808, RASSF4, TMEM72-AS1, AL353801.3, DEPP1, CEP164P1, ENSG00000230501, NCOA4,
MSMB, GPRIN2, RBP3, ARHGAP22, AL138760.1, OGDHL, SGMS1, ENSG00000226200, ASAH2B, AL589794.2, PRKG1, CSTF2T, IPMK, CISD1, UBE2D1, FAM13C, SLC16A9, ANK3, AL592430.2, RHOBTB1, LOC107984236, LINC00845, TMEM26, TMEM26-AS1, NRBF2,
JMJD1C, JMJD1C-AS1, REEP3, AC022387.2, CTNNA3, DNAJC12, HERC4, ATOH7, HNRNPH3, PBLD, DDX21, KIFBP, SUPV3L1, TSPAN15, FAM241B, COL13A1, MACROH2A2, SAR1A, EIF4EBP2, SGPL1, ENSG00000289738, LOC105378353, ENSG00000289592, CHST3, ASCC1,
ANAPC16, DDIT4, DDIT4-AS1, ECD, FAM149B1, CFAP70, ANXA7, PPP3CB, PPP3CB-AS1, USP54, AC073389.1, SYNPO2L, BMS1P4-AGAP5, GLUD1P3, BMS1P4, ENSG00000290737, SEC24C, LOC124902453, POFUT4, ENSG00000279689, SAMD8, VDAC2, COMTD1, ENSG00000227271, ZNF503,
ZNF503-AS2, AC010997.3, ENSG00000272692, AC010997.5, LRMDA, AC010997.2, POLR3A, RPS24, AC012560.1, ZCCHC24, NUTM2B-AS1, NUTM2E, LOC642361, ENSG00000235924, AL359195.1, DYDC2, ENSG00000226659, GHITM, CDHR1, GRID1, AL844892.2, WAPL, WAPL-DT, LDB3, SNCG,
ENSG00000271880, ENSG00000272734, AL136982.7, SHLD2, GLUD1, AL138767.1, PAPSS2, PTEN, KLLN, MLDHR, RNLS, ENSG00000289952, ANKRD22, STAMBPL1, FAS, ACTA2, LIPA, IFIT1, IFIT5, PANK1, PANK1-AS1, AL157400.1, HTR7, PCGF5, PPP1R3C,
FGFBP3, FGFBP3-AS1, IDE, AL358613.2, CYP26A1, FRA10AC1, TBC1D12, HELLS, PAWRP1, ENSG00000234026, PDLIM1, ALDH18A1, TCTN3, CC2D2B, ENTPD1-AS1, TLL2, LCOR, LOC112268065, FRAT1, FRAT2, ENSG00000225850, RRP12, AL355490.2, UBTD1, ANKRD2,
HOGA1, ENSG00000249967, MORN4, ZFYVE27, GOLGA7B, GOLGA7B-DT, R3HCC1L, CNNM1, GOT1, GOT1-DT, SLC25A28, ENSG00000260475, ENTPD7, AL133353.1, CHUK, ENSG00000227492, BLOC1S2, SCD, ENSG00000231188, MIR608, MRPL43, TWNK, LZTS2, SFXN3, PDZD7,
KAZALD1-DT, KAZALD1, ENSG00000288844, LINC01514, LBX1-AS1, AL133387.1, FGF8, KCNIP2, HPS6, LDB1, NOLC1, NFKB2, CUEDC2, SLC68A1, SUFU, ARL3, SFXN2, ENSG00000166272, CNNM2, LOC107984265, NT5C2, TAF5, NEURL1, AL121929.1, STN1,
SFR1, GSTO1, GSTO2, ITPRIP, CFAP58, CFAP58-DT, LINC02620, PTGES3P5, XPNPEP1, ADD3, ADD3-AS1, MXI1, SMNDC1, SMC3, RBM20, ENSG00000289954, PDCD4, ENSG00000203497, ADRA2A, ZDHHC6, VTI1A, TCF7L2, CASP7, NHLRC2, DCLRE1A,
ADRB1, CCDC186, MIR2110, VWA2, FHIP2A, ATRNL1, GFRA1, HSPA12A, ENO4, SHTN1, AC023283.1, PDZD8, FAM204A, LINC00867, CACUL1, NANOS1, LINC03036, EIF3A, ENSG00000289126, SFXN4, PRDX3, INPP5F, LINC02930, ATE1, ENSG00000226864,
TACC2, HTRA1, CUZD1, FAM24B, C10orf88B, LINC02641, AL357127.1, CHST15, OAT, FAM53B, EEF1AKMT2, ENSG00000258539, CTBP2, AL157888.1, FANK1, DOCK1, INSYN2A, PTPRE, AL158166.1, ENSG00000232259, MKI67, MGMT, FP565171.1, PPP2R2D, AL162274.1,
BNIP3, JAKMIP3, STK32C, LRRC27, PWWP2B, AL451069.2, ENSG00000226900, INPP5A, CFAP46, ENSG00000232903, LINC01168, ADAM8, TUBGCP2, PRAP1, PAOX, ENSG00000254536, MTG1, CYP2E1, PGGHG, PKP3, SIGIRR, ANO9, DEAF1, TMEM80, TALDO1,
AP006621.1, CD151, AP006623.1, AP2A2, MUC5B, MIR6744, TOLLIP, TOLLIP-DT, BRSK2, MOB2, CTSD, AC068580.1, ENSG00000250644, AC068580.5, SYT8, IGF2, ASCL2, CD81, CD81-AS1, KCNQ1, TRPM5, KCNQ1OT1, ZNF195, TSSC2, XNDC1CP,
ART5, PGAP2, STIM1, STIM1-AS1, AC090587.2, RRM1, APBB1, TRIM3, ARFIP2, TIMM10B, ENSG00000283977, RRP8, ILK, AC091564.2, TAF10, TPP1, AC091564.6, AC091564.5, SYT9, PPFIBP2, SYT9-AS1, AC107884.2, EIF3F, LMO1, TRIM66,
RPL27A, DENND2B, AKIP1, SCUBE2, MIR5691, DENND5A, ZNF143, ZNF143-AS1, WEE1, ENSG00000289518, SWAP70, SBF2-AS1, LINC02709, ENSG00000254554, AMPD3, EIF4G2, LOC101928053, ZBED5, ZBED5-AS1, GALNT18, AC124276.1, MICAL2, PARVA, TEAD1, BMAL1,
ENSG00000290083, FAR1, ENSG00000254791, RRAS2, PSMA1, ENSG00000256206, PDE3B, CALCP, PLEKHA7, ENSG00000290957, PIK3C2A, NUCB2, NCR3LG1, AC124798.2, KCNJ11, USH1C, MYOD1, KCNC1, SAAL1, ENSG00000255254, SAA3P, LDHA, LDHC, UEVLD, SPTY2D1,
TMEM86A, MRGPRX8P, ZDHHC13, E2F8, HTATIP2, PRMT3, FANCF, SVIP, AC006299.1, LUZP2, FIBIN, LIN7C, BDNF-AS, ARL14EP, ARL14EP-DT, MPPED2, RCN1, EIF3M, PRRG4, DEPDC7, HIPK3, KIAA1549L, CD59, FBXO3, LINC02722,
CAPRIN1, LOC101929918, ENSG00000254708, CAT, ENSG00000255427, EHF, PDHX, APIP, CD44, CD44-DT, SLC1A2-AS1, SLC1A2, SLC1A2-AS2, TRIM44, AC090692.2, AC090692.1, LDLRAD3, COMMD9, LRRC4C, TTC17, AC087276.2, HSD17B12, C11orf96, ACCS, TSPAN18,
TP53I11, AC103681.2, LINC02716, SLC35C1, CRY2, FREY1, AC068385.1, PEX16, LARGE2, AC116021.1, ENSG00000289990, MDK, CHRM4, ZNF408, ARHGAP1, CKAP5, LRP4-AS1, LRP4, AC021573.1, ARFGAP2, PACSIN3, NR1H3, MADD, SLC39A13, SLC39A13-AS1,
PTPMT1, AGBL2, NUP160, PTPRJ, FOLH1, PANK3P1, CNOT12, AP000781.1, SSRP1, RTN4RL2, TIMM10, MIR130AHG, ZDHHC5, CTNND1, FAM111B, ENSG00000289635, LINC02739, ENSG00000255139, OSBP, PATL1, AP000640.1, SAXO4, AP003559.1, SYT7, LOC101927495,
DAGLA, MYRF-AS1, TMEM258, FEN1, MIR611, FADS2, FADS1, FTH1, ENSG00000279491, INCENP, AP002793.1, SCGB1D2, SCGB2A2, MTA2, AP001458.1, HNRNPUL2, HNRNPUL2-BSCL2, TTC9C, ZBTB3, POLR2G, TAF6L, AP001160.2, NXF1, WDR74, RNU2-2,
CHRM1-AS1, ENSG00000285388, LGALS12, PLAAT3, ENSG00000271100, MARK2, NAA40, COX8A, ENSG00000256100, OTUB1, MACROD1, STIP1, ENSG00000288852, ENSG00000289486, TRPT1, NUDT22, DNAJC4, FKBP2, LOC114841035, BAD, GPR137, KCNK4, KCNK4-CATSPERZ, CATSPERZ, ESRRA,
PRDX5, TRMT112, MIR7155, CCDC88B, RPS6KA4, RASGRP2, MIR194-2HG, ATG2A, GPHA2, BATF2, ARL2, ARL2-SNX15, CDCA5, ZFPL1, CATSPERH, VPS51, TM7SF2, AP003068.1, ZNHIT2, AP003068.3, ENSG00000278952, SYVN1, CAPN1, CAPN1-AS1, CDC42EP2,
SLC25A45, NEAT1, ENSG00000290057, ENSG00000278050, ENSG00000278144, ENSG00000277599, ENSG00000275948, FAUP4, ENSG00000289259, ENSG00000279243, AP000769.6, MALAT1, AP000769.2, TALAM1, LTBP3, ENSG00000290026, EHBP1L1, ENSG00000289339, KCNK7, MAP3K11, PCNX3, KAT5, OVOL1, CFL1, MUS81,
EFEMP2, FIBP, CCDC85B, FOSL1, DRAP1, C11orf68, PACS1, AP006287.2, RAB1B, ENSG00000254762, YIF1A, PELI3, DPP3, ENSG00000255517, BBS1, AP002748.6, ZDHHC24, ACTN3, RBM14, RBM14-RBM4, RBM4B, SPTBN2, TOP6BL, RCE1, LRFN4,
SYT12, RHOD, KDM2A, AP001885.3, SSH3, POLD4, AP003419.2, CLCF1, ENSG00000256514, AP003419.3, RAD9A, PPP1CA, TBC1D10C, CORO1B, TMEM134, CDK2AP2, ENSG00000289343, NUDT8, TBX10, ALDH3B2, FAM86C2P, UNC93B1, ALDH3B1, TCIRG1, ENSG00000289908,
CHKA, ENSG00000255236, KMT5B, LRP5, GAL, TESMIN, CPT1A, TPCN2, ENSG00000287725, ENSG00000255606, LINC02747, ANO1, AP000879.2, PPFIA1, ENSG00000289074, NADSYN1, KRTAP5-14P, KRTAP5-11, FAM86C1P, ENSG00000291186, ENSG00000255296, IL18BP, INPPL1, ENSG00000255672, ENSG00000276109,
PDE2A, PDE2A-AS1, ATG16L2, ENSG00000285693, P2RY6, ARHGEF17, ARHGEF17-AS1, RELT, RAB6A, AP002770.1, PGM2L1, AP001085.1, MIR548AL, ENSG00000279353, RPL31P46, NEU3, RPS3, SNORD15A, GDPD5, ENSG00000255326, DGAT2, DGAT2-DT, AP001922.3, AP003031.1, UVRAG,
ENSG00000255507, WNT11, ACER3, MYO7A, AP003680.1, AQP11, KCTD14, GAB2, TENM4, FAM181B, PRCP, DDIAS, PCF11, ANKRD42, ANKRD42-DT, ENSG00000276179, TMEM126A, CREBZF, CCDC89, SYTL2, CCDC83, ENSG00000279742, ENSG00000254699, ME3, FZD4,
FZD4-DT, CHORDC1, ENSG00000280367, SMCO4, TAF1D, BKGD, ENSG00000284057, VSTM5, PANX1, MRE11, ANKRD49, FUT4, LOC100420803, SRSF8, ENDOD1, ENSG00000245552, FAM76B, CEP57, MTMR2, MAML2, CCDC82, JRKL, ARHGAP42, ARHGAP42-AS1, CFAP300,
YAP1, BIRC3, ENSG00000256035, DCUN1D5, DYNC2H1, GUCY1A2, ELMOD1, SLC35F2, RAB39A, CUL5, AP003307.1, NPAT, ATM, C11orf65, POGLUT3, EXPH5, DDX10, ZC3H12C, RDX, FDX1, ALG9, C11orf52, PIH1D2, NKAPD1, TIMM8B,
SDHD, ENSG00000255292, TEX12, LINC02762, NCAM1, TTC12, TTC12-DT, HTR3A, ZBTB16, CADM1, AP003174.1, SIK3, PAFAH1B2, ENSG00000254678, PCSK7, RNF214, BACE1, DSCAML1, AP000757.2, FXYD6-AS1, FXYD6, FXYD6-FXYD2, TMPRSS4, SMIM35, SCN4B,
MPZL3, MPZL2, ENSG00000280032, CD3G, ATP5MG, AP001267.1, ENSG00000285827, IFT46, PHLDB1, ENSG00000255239, CXCR5, MIR4492, UPK2, CENATAC, ENSG00000255121, ENSG00000254909, RPS25, TRAPPC4, ENSG00000283704, SLC37A4, VPS11, LOC124902769, H2AX, C2CD2L, DPAGT1,
DRC12, CBL, MCAM, USP2-AS1, THY1, ENSG00000289553, NECTIN1, TRIM29, LOC107984399, OAF, TLCD5, ARHGEF12, GRIK4, TBCEL, SC5D, SORL1, SORL1-AS1, UBASH3B, JHY, BSX, CLMP, LOC124900305, OR10S1, FYRD1, SPA17,
SIAE, ENSG00000255045, ESAM, ESAM-AS1, MSANTD2, MSANTD2-AS1, ROBO3, CCDC15, CCDC15-DT, PKNOX2, PKNOX2-DT, CHEK1, ENSG00000288907, ACRV1, DDX25, PUS3, CDON, FOXRED1, SRPRA, TIRAP, DCPS, TIRAP-AS1, ST3GAL4, GSEC, ENSG00000257271,
KCNJ5, KCNJ5-AS1, ARHGAP32, BARX2, ENSG00000289223, NFRKB, APLP2, ST14, ADAMTS15, IGSF9B, AP000911.1, VPS26B, NCAPD3, AP004550.1, SLC6A12-AS1, KDM5A, B4GALNT3, NINJ2, NINJ2-AS1, ERC1, AC004803.1, FBXL14, WNT5B, ADIPOR2, LINC00940,
DCP1B, AC005342.1, CACNA1C-AS4, AC005414.1, ENSG00000256769, ITFG2, ENSG00000258325, FOXM1, RHNO1, TEAD4, AC125807.2, AC005865.2, ENSG00000291189, CRACR2A, ENSG00000283138, PARP11, TIGAR, ENSG00000272921, ENSG00000255973, CD9, PLEKHG6, TNFRSF1A, SCNN1A, LTBR, TAPBPL,
CD27-AS1, LPAR5, PIANP, PTMS, MLF2, GPR162, P3H3, TPI1, LRRC23, ENSG00000111671, RPL13P5, ATN1, C12orf57, RNU7-1, U47924.2, PTPN6, MIR200C, MIR200CHG, C1R, C1RL, C1RL-AS1, CLSTN3, AC018653.3, CLEC4C, FOXJ2,
FAM86FP, AC092745.5, RIMKLB, PHC1, AC006581.2, LINC00612, A2M-AS1, ENSG00000214826, LOC374443, GOT2P3, ENSG00000272917, LOC105369728, ENSG00000291107, GABARAPL1, MAGOHB, LINC02366, IQSEC3P2, ETV6, MANSC1, RPL23AP66, BORCS5, DUSP16, AC008115.4, AC008115.1, RPS6P1,
GPRC5D-AS1, HTR7P1, AC023790.2, FAM234B, AC092112.1, PLBD1, PLBD1-AS1, H2AJ, ENSG00000289909, AC007655.1, ERP27, EPS8, STRAP, DERA, MGST1, LMO3, PLEKHA5, AEBP2, ENSG00000255910, TCP1P3, ENSG00000131982, RECQL, GOLT1B, KRAS, AC087239.1,
ENSG00000289928, AC022509.3, SSPN, AC022509.4, ITPR2, INTS13, FGFR1OP2, MED21, BMAL2, PPFIBP1, AC009509.2, MRPS35, ENSG00000256377, CCDC91, AC022364.1, FAR2, ERGIC2, TMTC1, LINC02386, CAPRIN2, LINC00941, AC010198.1, ENSG00000276058, AMN1, AMN1-AS1,
RPLP2P4, ENSG00000256987, BICD1, BICD1-AS1, FGD4, AC087588.2, SYT10, ST13P9, AC079460.2, CPNE8, ENSG00000257718, KIF21A, SLC2A13, LRRK2, LINC01779, AC090630.1, YAF2, PPHLN1, ZCRB1, PRICKLE1, PUS7L, IRAK4, TMEM117, NELL2, PLEKHA8P1,
ANO6, ENSG00000273015, ARID2, ENSG00000289229, SLC38A2, SLC38A2-AS1, SLC38A4-AS1, LOC124902923, PCED1B, AMIGO2, ENSG00000280054, RAPGEF3, SLC48A1, AC004241.4, HDAC7, VDR, AC121338.2, TMEM106C, ENSG00000279840, PFKM, CCDC184, OR8T1P, KANSL2, ADCY6, ADCY6-DT,
RND1, FKBP11, ARF3, ENSG00000272822, WNT10B, WNT1, PRKAG1, DHH, LMBR1L, ENSG00000258017, TUBA1B, TUBA1A, C1QL4, DNAJC22, SPATS2, MCRS1, PRPF40B, FMNL3, TMBIM6, NCKAP5L, BCDIN3D-AS1, BCDIN3D, ASIC1, GPD1, COX14,
AC074032.1, CERS5, LIMA1, LARP4, ATF1, TMPRSS12, SLC11A2, LETMD1, POU6F1, SMAGP, BIN2, SLC4A8, GALNT6, SCN8A, AC068987.2, TMDD1, ACVR1B, NR4A1, KRT80, KRT7-AS, ENSG00000257830, KRT86, AC121757.1, KRT89P, KRT73,
AC055716.3, KRT4, KRT79, ENSG00000241146, KRT8, TNS2, TNS2-AS1, IGFBP6, ENSG00000258074, ENSG00000257808, RARG, MYG1, MYG1-AS1, AAAS, SP1, PCBP2, MAP3K12, ATF7, ATF7-NPFF, HOXC11, HOTAIR, HOXC9, HOXC-AS1, HOXC6, HOXC4,
ENSG00000273046, HOXC5, CBX5, HNRNPA1, ENSG00000289154, NFE2, COPZ1, ENSG00000258086, AC079313.2, ZNF385A, ITGA5, OR10AE3P, TMT1B, CD63, CD63-AS1, GDF11, ORMDL2, SARNP, DNAJC14, TMEM198B, PYM1, CDK2, PMEL, AC025162.1, RAB5B,
SUOX, IKZF4, ERBB3, RPL41, SMARCC2, AC073896.4, NABP2, CS, ENSG00000257303, TIMELESS, GLS2, ENSG00000285528, BAZ2A, ATP5F1B, SNORD59A, AC026120.3, ZBTB39, MYO1A, STAT6, LRP1, LRP1-AS, R3HDM2, R3HDM2-DT, GLI1, LOC124902947,
DDIT3, LOC128125814, DCTN2, PIP4K2C, ARHGEF25, AGAP2-AS1, AGAP2, TSPAN31, CDK4, MARCHF9, CYP27B1, AC025165.5, CTDSP2, LINC03235, SLC16A7, ENSG00000286402, TAFA2, MON2, LOC100506911, ENSG00000257664, DPY19L2, ENSG00000290896, RXYLT1, SRGAP1, TBK1,
AC135279.4, RASSF3, TBC1D30, AC025262.4, WIF1, LEMD3, AC026124.2, ENSG00000255866, LINC02454, HMGA2, HMGA2-AS1, RPL21P18, TMBIM4, ENSG00000228144, LINC02420, LINC02408, DYRK2, ENSG00000256708, SAXO6, RAP1B, ENSG00000289173, NUP107, LOC100507250, SLC35E3, ENSG00000257289,
CPM, AC020656.1, YEATS4, FRS2, BEST3, KCNMB4, PTPRB, LGR5, ZFC3H1, THAP2, FAABTP, RAB21, TBC1D15, TPH2, TRHDE, ENSG00000236333, ATXN7L3B, AC025257.1, GLIPR1L1, AC121761.2, CSRP2, AC124784.1, E2F7, AC079030.1, LINC02424,
SYT1, ENSG00000257191, ENSG00000257894, PAWR, RNA5SP363, LIN7A, ACSS3, PPFIA2-AS2, PPFIA2, ENSG00000257875, TMTC2, AC091214.1, ENSG00000258358, SLC6A15, LOC101059974, KITLG, LOC105369885, DUSP6, AC010201.3, ENSG00000139323, POC1B-GALNT4, ENSG00000279939, ATP2B1, ATP2B1-AS1, DCN,
AC090016.1, BTG1, ENSG00000245904, EEA1, ENSG00000257512, SOCS2, SOCS2-AS1, CRADD, RN7SL630P, CEP83, CEP83-DT, MIR5700, TMCC3, NTN4, AMDHD1, CCDC38, ELK3, CDK17, NEDD1, AC007656.2, AC007656.1, SLC9A7P1, LINC02453, TMPO, TMPO-AS1,
SLC25A3, ANKS1B, AC078916.1, SCYL2, DEPDC4, GAS2L3, UTP20, ENSG00000258230, GNPTAB, DRAM1, NUP37, PARPBP, LINC00485, PAH, ASCL1, C12orf42, ENSG00000257415, ENSG00000257681, UQCC6, TDG, ENSG00000288744, AC089983.2, CHST11, NOPCHAP1, APPL2,
AC078874.1, C12orf75, NUAK1, AC079174.1, CKAP4, RFX4, CRY1, AC078929.1, ABTB3, PRDM4, AC126177.3, ENSG00000258072, CORO1C, SSH1, SVOP, ENSG00000279630, UNG, ACACB, KCTD10, UBE3B, RNU4-32P, TRPV4, MIR4497, C12orf76, IFT81,
VHRT, LINC01404, PHETA1, LINC02356, ATXN2, ATXN2-AS, BRAP, ACAD10, ENSG00000257767, MAPKAPK5, MAPKAPK5-AS1, ENSG00000292259, ERP29, TMEM116, NAA25, PTPN11, RPH3A, OAS1, OAS3, RASAL1, PLBD2, SDSL, TBX3, TBX3-AS1, ENSG00000257683,
MED13L, MIR4472-2, LINC00173, AC125603.1, ENSG00000290033, TESC, ENSG00000258285, KSR2, WSB2, SUDS3, LOC124903031, HSPB8, CIT, BICDL1, RAB35, RAB35-AS1, PXN, RNU4-2, COX6A1, ENSG00000111780, TRIAP1, GATC, POP5, CABP1, CABP1-DT,
UNC119B, ACADS, SPPL3, ENSG00000286493, HNF1A-AS1, OASL, OASL2P, ENSG00000279001, P2RX7, CAMKK2, KDM2B, ENSG00000256742, ORAI1, ENSG00000286586, RHOF, AC084018.2, BCL7A, LINC02985, MLXIP, B3GNT4, DIABLO, HCAR1, DENR, CCDC62, HIP1R,
ARL6IP4, PITPNM2, MPHOSPH9, MTRFR, CDK2AP1, KMT5A, RILPL2, AC145423.3, RILPL1, GTF2H3, EIF2B1, TCTN2, ATP6V0A2, ENSG00000280300, DNAH10, ENSG00000178882, ENSG00000280354, NCOR2, ENSG00000279087, UBC, MIR5188, DHX37, BRI3BP, AACS, TMEM132B,
LINC00939, LINC02826, SLC15A4, AC130404.2, ENSG00000222438, RAN, ADGRD1, ENSG00000256151, ENSG00000256810, ENSG00000280319, AC073578.2, SFSWAP, PUS1, ENSG00000255992, AC138466.1, LINC02361, AC148477.2, ENSG00000280150, AC148476.1, FBRSL1, ENSG00000280287, AC131212.1, P2RX2, PGAM5, ANKLE2,
CHFR, ENSG00000236617, ENSG00000121388, PSPC1, ST6GALNAC4P1, ZMYM5, AL355001.2, ZMYM2, GJA3, GJB2, CRYL1, IL17D, AL161772.1, ENSG00000233851, SAP18, LOC124900339, SKA3, MRPL57, ZDHHC20, FGF9, ENSG00000289860, ENSG00000289217, LOC124903134, SACS, LINC00327,
TNFRSF19, SPATA13, ENSG00000273167, MIR2276, C1QTNF9, LOC105370295, ATP12A, LSP1P1, ENSG00000276958, AMER2, MTMR6, ATP8A2, RNF6, AL138966.2, ENSG00000271559, AL159978.1, RPL21, RASL11A, GTF3A, FLT3, FLT1, ENSG00000279393, SLC46A3, MTUS2, SLC7A1,
UBL3, LINC00297, ENSG00000232117, ENSG00000289302, HMGB1, USPL1, ENSG00000237879, B3GLCT, FRY, AL138708.1, ENSG00000237637, BRCA2, ZAR1L, PDS5B, KL, STARD13, AL627232.1, RFC3, LINC02343, NBEA, CCDC169, CCDC169-SOHLH2, CCNA1, RFXAP, SMAD9,
ALG5, EXOSC8, PROSER1, NHLRC3, LHFPL6, COG6, FOXO1, MRPS31, ENSG00000229473, RGCC, DGKH, AKAP11, DNAJC15, AL162713.2, AL162713.1, CCDC122, LACC1, ENSG00000226519, SMIM2-AS1, TSC22D1, ENSG00000225727, LINC00330, NUFIP1, GPALPP1, TPT1,
ENSG00000170919, AL138963.4, COG3, LCP1, LRRC63, RUBCNL, SUCLA2, NUDT15, MED4, ITM2B, RB1, RB1-DT, LPAR6, RCBTB2, AL157813.1, ENSG00000287599, ENSG00000289900, MLNR, RCBTB1, ARL11, EBPL, TRIM13, MIR3613, AL137060.3, DHRS12,
ENSG00000231856, TMEM272, ENSG00000285444, NEK5, LOC101929657, NEK3, THSD1, VPS36, ENSG00000290856, TDRD3, DIS3, PIBF1, LINC00393, AL353660.1, TBC1D4, COMMD6, UCHL3, ENSG00000261553, LMO7, LMO7-AS1, KCTD12, FBXL3, MYCBP2-AS1, AC001226.1, MYCBP2,
LOC127898562, SLAIN1, MIR3665, NDFIP2, NDFIP2-AS1, SPRY2, ENSG00000226683, SLITRK1, SLITRK5, MIR4500HG, ENSG00000289878, GPR180, ABCC4, HS6ST3, RN7SL164P, OXGR1, RAP2A, AL442067.3, IPO5, STK24, ENSG00000224418, ENSG00000260992, MIR623, ENSG00000280734, CLYBL,
AL137139.2, ZIC5, GGACT, TPP2, BIVM, POGLUT2, BIVM-ERCC5, EFNB2, ABHD13, LIG4, IRS2, AL162497.1, COL4A2-AS1, CARS2, ING1, PRECSIT, ANKRD10, AL442128.2, ARHGEF7, AL139384.2, MCF2L, ENSG00000235280, ENSG00000289354, PCID2, CUL4A
